Disease: familial thyroid dyshormonogenesis
Species: Homo sapiens
Database: Rat Genome Database disease ontology annotations
Description: A congenital hypothyroidism characterized by thyroid hormone deficiency that is present from birth and results from defects in thyroid hormone synthesis.
Identifier: DOID:0112183
Synonyms: dyshormogenetic goiter; thyroid dyshormonogenesis; thyroid hormonogenesis defect
Parent terms: is a congenital hypothyroidism
Child terms with annotated genes: Pendred syndrome (6); thyroid dyshormonogenesis 5 (1); thyroid dyshormonogenesis 1 (1); thyroid dyshormonogenesis 2A (1); thyroid dyshormonogenesis 3 (1); thyroid dyshormonogenesis 4 (1); thyroid dyshormonogenesis 6 (1)
Evidence codes: IAGP association of genotype and phenotype

Genes annotated directly (2):
- DUOX2 (dual oxidase 2): IAGP from ClinVar PMID:12110737; IAGP from ClinVar PMID:19789206; IAGP from ClinVar PMID:21900383; 1 more
- DUOXA2 (dual oxidase maturation factor 2): IAGP from ClinVar PMID:18042646

Further genes annotated to more specific terms (10):
IYD, SLC5A5, TPO, SLC26A4, CLDN9, OTOF, TG, FOXI1, KCNJ10, DIAPH1
